Disease: Self Mutilation
Species: Rattus norvegicus
Database: Rat Genome Database disease ontology annotations
Description: The act of injuring one's own body to the extent of cutting off or permanently destroying a limb or other essential part of a body.
Identifier: DOID:9008879
Parent terms: is a Wounds and Injuries
Evidence codes: ISO sequence orthology

Genes annotated directly (6):
- Asxl3 (ASXL transcriptional regulator 3): ISO from ClinVar PMID:25741868
- Blm (BLM RecQ like helicase): ISO from ClinVar PMID:25741868
- Ep300 (EP300 lysine acetyltransferase): ISO from ClinVar PMID:25741868
- Herc2 (HECT and RLD domain containing E3 ubiquitin protein ligase 2): ISO from ClinVar PMID:25741868
- Ntrk1 (neurotrophic receptor tyrosine kinase 1): ISO from ClinVar PMID:10982191
- Zmynd11 (zinc finger, MYND-type containing 11): ISO from ClinVar PMID:25741868
